# liver (part 5 of 5)

Organism: Sus scrofa
Source: TISSUES (Jensen lab), experiments channel; confidence from 1 to 5
Aspect: BrendaTissueOBO

1: A large very vascular glandular organ of vertebrates that secretes bile and causes important changes in many of the substances contained in the blood (as by converting sugars into glycogen which it stores up until required and by forming urea). 2: Any of various large compound glands associated with the digestive tract of invertebrate animals and probably concerned with the secretion of digestive enzymes.

Genes annotated directly: confidence 1, Array | confidence 2, FAANG, continued:
- MRPS15 (mitochondrial ribosomal protein S15)
- MSRB1 (methionine sulfoxide reductase B1)
- ND6 (NADH dehydrogenase subunit 6)
- NDFIP1 (Nedd4 family interacting protein 1)
- NDRG2 (NDRG family member 2)
- NDUFB4 (NADH:ubiquinone oxidoreductase subunit B4)
- NONO (non-POU domain containing octamer binding)
- NTAN1 (N-terminal asparagine amidase)
- PNISR (PNN interacting serine and arginine rich protein)
- PSMB3 (proteasome 20S subunit beta 3)
- PSMD7 (proteasome 26S subunit, non-ATPase 7)
- PUF60 (poly(U) binding splicing factor 60)
- RNF114 (ring finger protein 114)
- RPA3 (replication protein A3)
- RSL1D1 (ribosomal L1 domain containing 1)
- SEC11A (SEC11 homolog A, signal peptidase complex subunit)
- SLC35B2 (solute carrier family 35 member B2)
- SLIRP (SRA stem-loop interacting RNA binding protein)
- SNW1 (SNW domain containing 1)
- SNX2 (sorting nexin 2)
- SRSF10 (serine and arginine rich splicing factor 10)
- SRSF5 (serine and arginine rich splicing factor 5)
- ST3GAL2 (ST3 beta-galactoside alpha-2,3-sialyltransferase 2)
- SYF2 (SYF2 pre-mRNA splicing factor)
- TDH (L-threonine dehydrogenase)
- TRA2B (transformer 2 beta homolog)
- TXNDC5 (thioredoxin domain containing 5)
- UBL5 (ubiquitin like 5)
- VAPA (VAMP associated protein A)
- VDAC2 (voltage dependent anion channel 2)
- VPS35 (VPS35 retromer complex component)
- ZGPAT (zinc finger CCCH-type and G-patch domain containing)

Genes annotated directly: confidence 2, Aarhus; FAANG | confidence 3, Array (19):
- A1CF (APOBEC1 complementation factor)
- KLKB1 (kallikrein B1)
- B2M (beta-2-microglobulin)
- SDHB (succinate dehydrogenase complex iron sulfur subunit B)
- JAK1 (Janus kinase 1)
- FBXO21 (F-box protein 21)
- GPI (glucose-6-phosphate isomerase)
- LGALS8 (galectin 8)
- KMO (kynurenine 3-monooxygenase)
- HSD17B11 (hydroxysteroid 17-beta dehydrogenase 11)
- TMEM59 (transmembrane protein 59)
- FKBP1A (FKBP prolyl isomerase 1A)
- YWHAB (tyrosine 3-monooxygenase/tryptophan 5-monooxygenase activation protein beta)
- MDH2 (malate dehydrogenase 2)
- CYP1A2 (cytochrome P450 family 1 subfamily A member 2)
- AQP9 (aquaporin 9)
- DDX39B (DExD-box helicase 39B)
- CXCL12 (C-X-C motif chemokine ligand 12)
- ABCC2 (ATP binding cassette subfamily C member 2)

Genes annotated directly: confidence 1, Aarhus; Array | confidence 0, FAANG (146):
- AASDH (aminoadipate-semialdehyde dehydrogenase)
- ACMSD (aminocarboxymuconate semialdehyde decarboxylase)
- ADAMTS13 (ADAM metallopeptidase with thrombospondin type 1 motif 13)
- ADRA2B (adrenoceptor alpha 2B)
- AGO1 (argonaute RISC component 1)
- AHNAK (AHNAK nucleoprotein)
- AKAP9 (A-kinase anchoring protein 9)
- AMIGO1 (adhesion molecule with Ig like domain 1)
- ANGEL1 (angel homolog 1)
- ANKFY1 (ankyrin repeat and FYVE domain containing 1)
- AP4E1 (adaptor related protein complex 4 subunit epsilon 1)
- AP4S1 (adaptor related protein complex 4 subunit sigma 1)
- ASXL2 (ASXL transcriptional regulator 2)
- BTAF1 (B-TFIID TATA-box binding protein associated factor 1)
- BTC (betacellulin)
- C16orf58
- C1orf198
- CAMK1D (calcium/calmodulin dependent protein kinase ID)
- CD79A (CD79a molecule)
- CD83 (CD83 molecule)
- CDK6 (cyclin dependent kinase 6)
- CHST2 (carbohydrate sulfotransferase 2)
- COL5A1 (collagen type V alpha 1 chain)
- COL6A5 (collagen type VI alpha 5 chain)
- CORO1C (coronin 1C)
- CPEB3 (cytoplasmic polyadenylation element binding protein 3)
- DDX10 (DEAD-box helicase 10)
- DNAJC16 (DnaJ heat shock protein family (Hsp40) member C16)
- DOCK7 (dedicator of cytokinesis 7)
- DPF3 (double PHD fingers 3)
- DR1 (down-regulator of transcription 1)
- DTX3L (deltex E3 ubiquitin ligase 3L)
- EDC4 (enhancer of mRNA decapping 4)
- EGLN3 (egl-9 family hypoxia inducible factor 3)
- ENAH (ENAH actin regulator)
- EPG5 (ectopic P-granules 5 autophagy tethering factor)
- ERCC6L2 (ERCC excision repair 6 like 2)
- EVI5 (ecotropic viral integration site 5)
- F1RJS7_PIG
- F1SF13_PIG
- FAM81A (family with sequence similarity 81 member A)
- FAXC (failed axon connections homolog, metaxin like GST domain containing)
- FBRSL1 (fibrosin like 1)
- FICD (FIC domain protein adenylyltransferase)
- FLRT3 (fibronectin leucine rich transmembrane protein 3)
- GIT2 (GIT ArfGAP 2)
- HDHD2 (haloacid dehalogenase like hydrolase domain containing 2)
- HERC1 (HECT and RLD domain containing E3 ubiquitin protein ligase family member 1)
- HPS3 (HPS3 biogenesis of lysosomal organelles complex 2 subunit 1)
- HSPB6 (heat shock protein family B (small) member 6)
- IFT172 (intraflagellar transport 172)
- IGF1R (insulin like growth factor 1 receptor)
- IL17D (interleukin 17D)
- ILDR2 (immunoglobulin like domain containing receptor 2)
- IPO9 (importin 9)
- ITGB3 (integrin subunit beta 3)
- ITPR2 (inositol 1,4,5-trisphosphate receptor type 2)
- K7GLM8_PIG
- KAT6A (lysine acetyltransferase 6A)
- KCNMA1 (potassium calcium-activated channel subfamily M alpha 1)
- KDM5A (lysine demethylase 5A)
- KIF1B (kinesin family member 1B)
- LIMCH1 (LIM and calponin homology domains 1)
- LIN7A (lin-7 homolog A, crumbs cell polarity complex component)
- LOC100521688 (MARVEL domain-containing protein 1)
- LOC100622780
- LOC110255360 (interferon-induced very large GTPase 1)
- LRRFIP1 (LRR binding FLII interacting protein 1)
- MADD (MAP kinase activating death domain)
- MAP2K6 (mitogen-activated protein kinase kinase 6)
- MAP3K2 (mitogen-activated protein kinase kinase kinase 2)
- MGAT4A (alpha-1,3-mannosyl-glycoprotein 4-beta-N-acetylglucosaminyltransferase A)
- MICAL2 (microtubule associated monooxygenase, calponin and LIM domain containing 2)
- MROH1 (maestro heat like repeat family member 1)
- MTF1 (metal regulatory transcription factor 1)
- MYO16 (myosin XVI)
- NCOA3 (nuclear receptor coactivator 3)
- NOM1 (nucleolar protein with MIF4G domain 1)
- NRF1 (nuclear respiratory factor 1)
- NRROS (negative regulator of reactive oxygen species)
- NSF (N-ethylmaleimide sensitive factor, vesicle fusing ATPase)
- NUP210 (nucleoporin 210)
- NUP214 (nucleoporin 214)
- ONECUT2 (one cut homeobox 2)
- OTUD4 (OTU deubiquitinase 4)
- OXR1 (oxidation resistance 1)
- PARP14 (poly(ADP-ribose) polymerase family member 14)
- PBX1 (PBX homeobox 1)
- PCNX4 (pecanex 4)
- PDPK1 (3-phosphoinositide dependent protein kinase 1)
- PGC (progastricsin)
- PGM2 (phosphoglucomutase 2)
- PHETA1 (PH domain containing endocytic trafficking adaptor 1)
- PIGB (phosphatidylinositol glycan anchor biosynthesis class B)
- PIP4K2C (phosphatidylinositol-5-phosphate 4-kinase type 2 gamma)
- PLXNA1 (plexin A1)
- POM121C (POM121 transmembrane nucleoporin C)
- PPIP5K1 (diphosphoinositol pentakisphosphate kinase 1)
- PPM1F (protein phosphatase, Mg2+/Mn2+ dependent 1F)
- PRLR (prolactin receptor)
- PSD3 (pleckstrin and Sec7 domain containing 3)
- RAB11FIP2 (RAB11 family interacting protein 2)
- RBM15 (RNA binding motif protein 15)
- RERE (arginine-glutamic acid dipeptide repeats)
- RHBDD1 (rhomboid domain containing 1)
- RMDN2 (regulator of microtubule dynamics 2)
- SEC61A2 (SEC61 translocon subunit alpha 2)
- SEMA4D (semaphorin 4D)
- SENP5 (SUMO specific peptidase 5)
- SEPTIN11 (septin 11)
- SIAE (sialic acid acetylesterase)
- SLC16A13 (solute carrier family 16 member 13)
- SLC45A2 (solute carrier family 45 member 2)
- SLC8A1 (solute carrier family 8 member A1)
- SLC9A8 (solute carrier family 9 member A8)
- SMARCD1 (SWI/SNF related, matrix associated, actin dependent regulator of chromatin, subfamily d, member 1)
- SNX33 (sorting nexin 33)
- SORCS1 (sortilin related VPS10 domain containing receptor 1)
- SPAG9 (sperm associated antigen 9)
- SYDE2 (synapse defective Rho GTPase homolog 2)
- SYNGR1 (synaptogyrin 1)
- SZT2 (SZT2 subunit of KICSTOR complex)
- TACC1 (transforming acidic coiled-coil containing protein 1)
- TENT5C (terminal nucleotidyltransferase 5C)
- TGFBR1 (transforming growth factor beta receptor 1)
- TLCD1 (TLC domain containing 1)
- TMCC1 (transmembrane and coiled-coil domain family 1)
- TMEM41B (transmembrane protein 41B)
- TMEM62 (transmembrane protein 62)
- TMEM68 (transmembrane protein 68)
- TMTC3 (transmembrane O-mannosyltransferase targeting cadherins 3)
- TRHDE (thyrotropin releasing hormone degrading enzyme)
- TRIM23 (tripartite motif containing 23)
- TTC31 (tetratricopeptide repeat domain 31)
- TTC7B (tetratricopeptide repeat domain 7B)
- UBXN2B (UBX domain protein 2B)
- VIL1 (villin 1)
- WDR19 (WD repeat domain 19)
- WDR7 (WD repeat domain 7)
- WDR76 (WD repeat domain 76)
- WDR86 (WD repeat domain 86)
- WSCD1 (WSC domain containing 1)
- ZBP1 (Z-DNA binding protein 1)
- ZFC3H1 (zinc finger C3H1-type containing)
- ZNF514 (zinc finger protein 514)
- ZXDC (ZXD family zinc finger C)

Genes annotated directly: confidence 2, Aarhus; Array | confidence 3, FAANG (13):
- TMED2 (transmembrane p24 trafficking protein 2)
- ZPR1 (ZPR1 zinc finger)
- SSR3 (signal sequence receptor subunit 3)
- CRP (C-reactive protein)
- PCK1 (phosphoenolpyruvate carboxykinase 1)
- CIDEB (cell death inducing DFFA like effector b)
- LOC100624650 (large ribosomal subunit protein uL6 pseudogene)
- PDIA4 (protein disulfide isomerase family A member 4)
- VKORC1 (vitamin K epoxide reductase complex subunit 1)
- FBP1 (fructose-bisphosphatase 1)
- SLC38A4 (solute carrier family 38 member 4)
- TAT (tyrosine aminotransferase)
- CYP2C33 (cytochrome P450 family 2 subfamily C member 33)

Genes annotated directly: confidence 1, Array; FAANG (119):
- DUSP16 (dual specificity phosphatase 16)
- NLK (nemo like kinase)
- ARHGAP17 (Rho GTPase activating protein 17)
- ZC3H7A (zinc finger CCCH-type containing 7A)
- TRIB1 (tribbles pseudokinase 1)
- LAMTOR5 (late endosomal/lysosomal adaptor, MAPK and MTOR activator 5)
- TAOK2 (TAO kinase 2)
- PKLR (pyruvate kinase L/R)
- ABHD12 (abhydrolase domain containing 12, lysophospholipase)
- RBM22 (RNA binding motif protein 22)
- C8orf37
- SSBP4 (single stranded DNA binding protein 4)
- PDSS2 (decaprenyl diphosphate synthase subunit 2)
- HUS1 (HUS1 checkpoint clamp component)
- PLOD3 (procollagen-lysine,2-oxoglutarate 5-dioxygenase 3)
- PPP4R2 (protein phosphatase 4 regulatory subunit 2)
- FOXJ3 (forkhead box J3)
- AVEN (apoptosis and caspase activation inhibitor)
- BAG5 (BAG cochaperone 5)
- PSKH1 (protein serine kinase H1)
- ENOSF1 (enolase superfamily member 1)
- ATP8B1 (ATPase phospholipid transporting 8B1)
- ALS2 (alsin Rho guanine nucleotide exchange factor ALS2)
- ZMYM2 (zinc finger MYM-type containing 2)
- PDCD11 (programmed cell death 11)
- PRMT5 (protein arginine methyltransferase 5)
- TMEM135 (transmembrane protein 135)
- KDM4A (lysine demethylase 4A)
- FIP1L1 (factor interacting with PAPOLA and CPSF1)
- STK40 (serine/threonine kinase 40)
- ANAPC2 (anaphase promoting complex subunit 2)
- C1QTNF1 (C1q and TNF related 1)
- REPIN1 (replication initiator 1)
- MADCAM1 (mucosal vascular addressin cell adhesion molecule 1)
- CD276 (CD276 molecule)
- C2CD5 (C2 calcium dependent domain containing 5)
- DGKQ (diacylglycerol kinase theta)
- WWC1 (WW and C2 domain containing 1)
- OGFOD1 (2-oxoglutarate and iron dependent oxygenase domain containing 1)
- GRAMD4 (GRAM domain containing 4)
- NASP (nuclear autoantigenic sperm protein)
- LANCL2 (LanC like glutathione S-transferase 2)
- ATG5 (autophagy related 5)
- LOC110255326 (leucine carboxyl methyltransferase 1)
- TTC33 (tetratricopeptide repeat domain 33)
- RAB27B (RAB27B, member RAS oncogene family)
- GPR107 (G protein-coupled receptor 107)
- ATPAF2 (ATP synthase mitochondrial F1 complex assembly factor 2)
- CKB (creatine kinase B)
- TMEM175 (transmembrane protein 175)
- CAPN2 (calpain 2)
- NPL (N-acetylneuraminate pyruvate lyase)
- RBM14 (RNA binding motif protein 14)
- PDP2 (pyruvate dehydrogenase phosphatase catalytic subunit 2)
- IMPA1 (inositol monophosphatase 1)
- PPP3R1 (protein phosphatase 3 regulatory subunit B, alpha)
- PCGF2 (polycomb group ring finger 2)
- PRMT2 (protein arginine methyltransferase 2)
- TRDMT1 (tRNA aspartic acid methyltransferase 1)
- ALKBH5 (alkB homolog 5, RNA demethylase)
- LOC100515348 (small ribosomal subunit protein eS24 pseudogene)
- ANAPC4 (anaphase promoting complex subunit 4)
- SLC26A1 (solute carrier family 26 member 1)
- CWC25 (CWC25 spliceosome associated protein homolog)
- AHCYL1 (adenosylhomocysteinase like 1)
- RBM4B (RNA binding motif protein 4B)
- TOR1AIP2 (torsin 1A interacting protein 2)
- STX18 (syntaxin 18)
- ACBD3 (acyl-CoA binding domain containing 3)
- NKD1 (NKD inhibitor of WNT signaling pathway 1)
- UFM1 (ubiquitin fold modifier 1)
- THOC1 (THO complex subunit 1)
- CCDC127 (coiled-coil domain containing 127)
- DDIT3 (DNA damage inducible transcript 3)
- VPS35L (VPS35 endosomal protein sorting factor like)
- MTMR7 (myotubularin related protein 7)
- GFUS (GDP-L-fucose synthase)
- ANKRD10 (ankyrin repeat domain 10)
- POMT2 (protein O-mannosyltransferase 2)
- LZIC (leucine zipper and CTNNBIP1 domain containing)
- DPP9 (dipeptidyl peptidase 9)
- USP40 (ubiquitin specific peptidase 40)
- NUDT21 (nudix hydrolase 21)
- COG4 (component of oligomeric golgi complex 4)
- SLC16A10 (solute carrier family 16 member 10)
- RNASEH2B (ribonuclease H2 subunit B)
- ACP5 (acid phosphatase 5, tartrate resistant)
- CEP95 (centrosomal protein 95)
- ISG15 (ISG15 ubiquitin like modifier)
- SH3YL1 (SH3 and SYLF domain containing 1)
- PRPF6 (pre-mRNA processing factor 6)
- CIAO2B (cytosolic iron-sulfur assembly component 2B)
- GSPT1 (G1 to S phase transition 1)
- SGF29 (SAGA complex associated factor 29)
- PRM1 (protamine 1)
- GNL2 (G protein nucleolar 2)
- VAMP3 (vesicle associated membrane protein 3)
- MBP (myelin basic protein)
- PGS1 (phosphatidylglycerophosphate synthase 1)
- WWP2 (WW domain containing E3 ubiquitin protein ligase 2)
- SOCS3 (suppressor of cytokine signaling 3)
- TRADD (TNFRSF1A associated via death domain)
- UBXN7 (UBX domain protein 7)
- SERPINB9 (serpin family B member 9)
- DYNC1LI2 (dynein cytoplasmic 1 light intermediate chain 2)
- USP32 (ubiquitin specific peptidase 32)
- CDC42EP3 (CDC42 effector protein 3)
- EEFSEC (eukaryotic elongation factor, selenocysteine-tRNA specific)
- ADGRE4 (adhesion G protein-coupled receptor E4)
- IL22RA1 (interleukin 22 receptor subunit alpha 1)
- NAPG (NSF attachment protein gamma)
- AMT (aminomethyltransferase)
- TYMS (thymidylate synthetase)
- MNAT1 (MNAT1 component of CDK activating kinase)
- DENND2D (DENN domain containing 2D)
- DAG1 (dystroglycan 1)
- AKTIP (AKT interacting protein)
- CIC (capicua transcriptional repressor)
- HMGXB4 (HMG-box containing 4)

Genes annotated directly: confidence 3, Aarhus; Array | confidence 2, FAANG (10):
- APOB (apolipoprotein B)
- C6 (complement C6)
- EHHADH (enoyl-CoA hydratase and 3-hydroxyacyl CoA dehydrogenase)
- HRG (histidine rich glycoprotein)
- ITIH2 (inter-alpha-trypsin inhibitor heavy chain 2)
- LGMN (legumain)
- LOC100623255 (UDP-glucuronosyltransferase 2B31)
- MSMO1 (methylsterol monooxygenase 1)
- PON1 (paraoxonase 1)
- SPP2 (secreted phosphoprotein 2)

Genes annotated directly: confidence 3, Aarhus | confidence 1, Array (6):
CDH2, RPL39, SSR4, F1RNZ2_PIG, F1S4M2_PIG, TRAPPC9

Genes annotated directly: confidence 1, Aarhus | confidence 2, Array; FAANG (31):
CNIH4, FBXO8, BCLAF1, GSR, ABCA6, CCNY, SQOR, ERGIC2, ELOA, ATF6B, ACTR10, GLT8D1, PUM1, MED28, TAB2, TP53INP1, LENG8, SLC29A1, GBA1, GPBP1, GTF2A2, SMC3, ACVR1, ENPP1, BNIP3L,
CAP1, DPAGT1, PKIG, NUDT4, IVNS1ABP, SLC25A44

Genes annotated directly: confidence 1, Aarhus | confidence 0, Array (55):
CCNQ FAM3A SLC10A3 ADCYAP1 QRSL1 TNFRSF19 BCOR PHYKPL ARHGAP4 CLIC2 LRRC24 CLEC18 CCDC22 CD99L2 TRMT2B APOO LTBP2 EXO5 APOOL SHROOM2 IL13RA2 DYNLT3 CCDC120 RIMBP2 POLR2J
VEGFD TIMP1 LOC110257935 GON4L PBDC1 STARD8 INTS6L FTSJ1 UTP14A L1CAM SH3KBP1 C5orf30 NKAP ZUP1 CSTF2 SASH3 C1GALT1C1 LOC100521877 PTGFRN C15H2orf69 LYPD1 MMGT1 TMEM185A ADAM8 RAI2
DTX3 ANGPTL7 CSKMT MID1IP1 MTCP1

Genes annotated directly: confidence 0, Aarhus; FAANG | confidence 2, Array (11):
- ATXN1 (ataxin 1)
- BAZ2B (bromodomain adjacent to zinc finger domain 2B)
- BRAF (B-Raf proto-oncogene, serine/threonine kinase)
- FBN1 (fibrillin 1)
- HACD2 (3-hydroxyacyl-CoA dehydratase 2)
- HDAC1 (histone deacetylase 1)
- ITPA (inosine triphosphatase)
- PDE4D (phosphodiesterase 4D)
- PIK3R1 (phosphoinositide-3-kinase regulatory subunit 1)
- TAOK1 (TAO kinase 1)
- TET2 (tet methylcytosine dioxygenase 2)

Genes annotated directly: confidence 1, Aarhus; Array (85):
XIAP, MED14, TSPAN7, CASK, LOC100624329, PRPS1, IRAK1, LAS1L, IGFBP5, I3LBH4_PIG, HCCS, OCRL, PTPRD, DUSP12, LOC110258620, MTMR1, GRIPAP1, PDK3, RPS6KA3, ARMCX2, TECTB, LGALSL, PLP2, KDM5C, ABI3BP,
SLC25A43, TSPYL2, TFE3, TXLNG, LARP1B, MECP2, KDM6A, PSMD10, METTL16, MOSPD2, SMC1A, JADE3, CXCL11, TM4SF20, FAM199X, HDAC6, ARMCX3, ZBTB33, DLC1, MTM1, STAG2, UPF3B, LONRF3, ZBTB38, ZMYM3,
F8, AMOT, F1RHI4_PIG, SMARCC1, UPRT, IL2RG, PLP1, THOC2, PABIR2, MBTPS2, TMEM47, ACTC1, APEX2, DKC1, OGT, CRYGN, PIR, MAMLD1, SYCE2, OFD1, PIGA, NDUFB11, CYP26A1, UBE2A, SLC35A2,
TBC1D8B, UGCG, PCSK1N, BCLAF3, SRPX, TMLHE, RNF181, RFLNA, MED12, CTPS2

Genes annotated directly: confidence 2, Aarhus | confidence 0, Array (15):
- CFP (complement factor properdin)
- USP11 (ubiquitin specific peptidase 11)
- RENBP (renin binding protein)
- RPL10L (ribosomal protein L10 like)
- WDR45 (WD repeat domain 45)
- TSPAN6 (tetraspanin 6)
- BEX1 (brain expressed X-linked 1)
- BMX (BMX non-receptor tyrosine kinase)
- UXT (ubiquitously expressed prefoldin like chaperone)
- TCEAL8 (transcription elongation factor A like 8)
- NDUFA1 (NADH:ubiquinone oxidoreductase subunit A1)
- TSR2 (TSR2 ribosome maturation factor)
- IKBKG (inhibitor of nuclear factor kappa B kinase regulatory subunit gamma)
- MAGIX (MAGI family member, X-linked)
- PDZD11 (PDZ domain containing 11)

Genes annotated directly: confidence 3, Aarhus; FAANG (29):
ACSM4, ADH1C, CALR, CAT, CDO1, COXFA4, F2, FAU, HSD17B6, LECT2, LOC100517803, PC, PROC, PZP, RBP4, RPL11, RPL13, RPL17-C18orf32, RPL26, RPL30, RPL37A, RPLP2, RPS20, RPS28, RPS29,
RPS3A, S100A1, SERF2, SERPING1

Genes annotated directly: confidence 2, Aarhus; Array | confidence 0, FAANG (5):
- COLEC10 (collectin subfamily member 10)
- ARVCF (ARVCF delta catenin family member)
- CYP7B1 (cytochrome P450 family 7 subfamily B member 1)
- AK4 (adenylate kinase 4)
- LOC100739719

Genes annotated directly: confidence 2, Aarhus | confidence 1, FAANG (90):
- ANO1 (anoctamin 1)
- METTL27 (methyltransferase like 27)
- ANGPTL6 (angiopoietin like 6)
- IFT20 (intraflagellar transport 20)
- SAMHD1 (SAM and HD domain containing deoxynucleoside triphosphate triphosphohydrolase 1)
- SAFB (scaffold attachment factor B)
- LHFPL6 (LHFPL tetraspan subfamily member 6)
- HBM (hemoglobin subunit mu)
- DPY19L1 (dpy-19 like C-mannosyltransferase 1)
- COL1A1 (collagen type I alpha 1 chain)
- NFIA (nuclear factor I A)
- OCEL1 (occludin/ELL domain containing 1)
- SNRNP25 (small nuclear ribonucleoprotein U11/U12 subunit 25)
- ZNF768 (zinc finger protein 768)
- MARCO (macrophage receptor with collagenous structure)
- F1SQI2_PIG
- GABPA (GA binding protein transcription factor subunit alpha)
- LOC102168060
- MARCHF7 (membrane associated ring-CH-type finger 7)
- AZIN1 (antizyme inhibitor 1)
- NUDT2 (nudix hydrolase 2)
- KAT2B (lysine acetyltransferase 2B)
- VWCE (von Willebrand factor C and EGF domains)
- MKNK2 (MAPK interacting serine/threonine kinase 2)
- TM4SF5 (transmembrane 4 L six family member 5)
- VPS51 (VPS51 subunit of GARP complex)
- MIA2 (MIA SH3 domain ER export factor 2)
- ACTA1 (actin alpha 1, skeletal muscle)
- KDM4B (lysine demethylase 4B)
- PCTPA (phosphatidylcholine transfer protein A)
- HAGHL (hydroxyacylglutathione hydrolase like)
- PALM3 (paralemmin 3)
- CAST (calpastatin)
- THOP1 (thimet oligopeptidase 1)
- SLX9 (SLX9 ribosome biogenesis factor)
- SEC24A (SEC24 homolog A, COPII coat complex component)
- C2H1orf35 (chromosome 2 C1orf35 homolog)
- AOX1 (aldehyde oxidase 1)
- LOC100737981 (eukaryotic translation initiation factor 4B)
- HNRNPR (heterogeneous nuclear ribonucleoprotein R)
- DUT (deoxyuridine triphosphatase)
- API5 (apoptosis inhibitor 5)
- BLOC1S4 (biogenesis of lysosomal organelles complex 1 subunit 4)
- BLOC1S6 (biogenesis of lysosomal organelles complex 1 subunit 6)
- IPO7 (importin 7)
- HIKESHI (heat shock protein nuclear import factor hikeshi)
- NME3 (NME/NM23 nucleoside diphosphate kinase 3)
- LAD1 (ladinin 1)
- GTF2F1 (general transcription factor IIF subunit 1)
- ADAMTSL2 (ADAMTS like 2)
- SEPTIN10 (septin 10)
- ACSF3 (acyl-CoA synthetase family member 3)
- C5H12orf57 (chromosome 5 C12orf57 homolog)
- BCAR1 (BCAR1 scaffold protein, Cas family member)
- PSMG3 (proteasome assembly chaperone 3)
- HMGCR (3-hydroxy-3-methylglutaryl-CoA reductase)
- XTBD1 (XRN2 binding domain containing 1)
- ARFGAP2 (ADP ribosylation factor GTPase activating protein 2)
- CAV2 (caveolin 2)
- NET1 (neuroepithelial cell transforming 1)
- SYS1 (SYS1 golgi trafficking protein)
- GIMAP4 (GTPase, IMAP family member 4)
- AP2A2 (adaptor related protein complex 2 subunit alpha 2)
- MOGS (mannosyl-oligosaccharide glucosidase)
- EMC7 (ER membrane protein complex subunit 7)
- TMEM186 (transmembrane protein 186)
- CCND1 (cyclin D1)
- GET3 (guided entry of tail-anchored proteins factor 3, ATPase)
- MFF (mitochondrial fission factor)
- KDSR (3-ketodihydrosphingosine reductase)
- PODN (podocan)
- PDE3B (phosphodiesterase 3B)
- TSPAN4 (tetraspanin 4)
- DIAPH1 (diaphanous related formin 1)
- RORC (RAR related orphan receptor C)
- VWA8 (von Willebrand factor A domain containing 8)
- AK6 (adenylate kinase 6)
- SELENOI (selenoprotein I)
- SPTBN1 (spectrin beta, non-erythrocytic 1)
- ARL3 (ADP ribosylation factor like GTPase 3)
- GADD45GIP1 (GADD45G interacting protein 1)
- CHKA (choline kinase alpha)
- SAFB2 (scaffold attachment factor B2)
- PACSIN3 (protein kinase C and casein kinase substrate in neurons 3)
- BET1L (Bet1 golgi vesicular membrane trafficking protein like)
- FADS1 (fatty acid desaturase 1)
- STXBP2 (syntaxin binding protein 2)
- HNRNPA0 (heterogeneous nuclear ribonucleoprotein A0)
- PTPRCAP (protein tyrosine phosphatase receptor type C associated protein)
- RAB28 (RAB28, member RAS oncogene family)

Genes annotated directly: confidence 2, Aarhus | confidence 3, Array (4):
FGB, LAMP2, MBNL3, SLC31A1

Genes annotated directly: confidence 0, Array | confidence 2, FAANG (14):
ANAPC11, DUS1L, EVA1A, ING1, LOC110258087, LSM2, MRPS30, NAA38, NTPCR, PLIN3, SSBP3, TBK1, TICAM1, UQCC1

Genes annotated directly: confidence 1, Aarhus | confidence 2, Array (17):
- AR (androgen receptor)
- ATG4A (autophagy related 4A cysteine peptidase)
- ATP11C (ATPase phospholipid transporting 11C)
- ATRX (ATRX chromatin remodeler)
- BBX (BBX high mobility group box domain containing)
- CYBB (cytochrome b-245 beta chain)
- DIAPH2 (diaphanous related formin 2)
- GALP (galanin like peptide)
- GPM6B (glycoprotein M6B)
- LOC100624648
- MSN (moesin)
- OTUD5 (OTU deubiquitinase 5)
- PFKFB1 (6-phosphofructo-2-kinase/fructose-2,6-biphosphatase 1)
- PRRG1 (proline rich and Gla domain 1)
- SLC6A8 (solute carrier family 6 member 8)
- TAF9B (TATA-box binding protein associated factor 9b)
- VSIG4 (V-set and immunoglobulin domain containing 4)

Genes annotated directly: confidence 3, Aarhus (4):
MAOB, COX7B, Z4YP56_PIG, RPL23A

Genes annotated directly: confidence 3, Aarhus | confidence 2, Array (9):
TMSB4X, OTC, PGRMC1, F9, HSD17B10, EBP, RPS4X, GJB1, SAT1

Genes annotated directly: confidence 2, Aarhus | confidence 1, Array (42):
SYAP1, FUNDC1, VMA21, BCAP31, LOC100624149, RAP2C, SMS, ZNF75D, ELL, FUNDC2, PJA1, RBM10, GCK, ALG13, PRDX4, SMARCA1, ALAS2, GK, CLTRN, NAA10, DIO2, F1RXG7_PIG, FOXO4, VBP1, WDR13,
ATP6AP2, ARAF, GNL3L, NXT2, GSPT2, GPC4, EIF1AY, CDK16, AIFM1, DDX3X, FMR1, ZDHHC9, TRAPPC2B, RBBP7, IDH3G, LOC100518170, MOSPD1

Genes annotated directly: confidence 2, Aarhus; Array (29):
- ABCB7 (ATP binding cassette subfamily B member 7)
- ACSL4 (acyl-CoA synthetase long chain family member 4)
- BGN (biglycan)
- CETN2 (centrin 2)
- CYP7A1 (cytochrome P450 family 7 subfamily A member 1)
- FHL1 (four and a half LIM domains 1)
- GPC3 (glypican 3)
- HUWE1 (HECT, UBA and WWE domain containing E3 ubiquitin protein ligase 1)
- IDS (iduronate 2-sulfatase)
- IGBP1 (immunoglobulin binding protein 1)
- IL13RA1 (interleukin 13 receptor subunit alpha 1)
- MAGED1 (MAGE family member D1)
- MAGT1 (magnesium transporter 1)
- MAOA (monoamine oxidase A)
- MORF4L2 (mortality factor 4 like 2)
- MSL3 (MSL complex subunit 3)
- NSDHL (NAD(P) dependent 3-beta-hydroxysteroid dehydrogenase NSDHL)
- NUDT7 (nudix hydrolase 7)
- PDHA1 (pyruvate dehydrogenase E1 subunit alpha 1)
- PGK1 (phosphoglycerate kinase 1)
- PHKA2 (phosphorylase kinase regulatory subunit alpha 2)
- PLS3 (plastin 3)
- RAB9A (RAB9A, member RAS oncogene family)
- RBMX (RNA binding motif protein X-linked)
- SERPINA7 (serpin family A member 7)
- SLC25A5 (solute carrier family 25 member 5)
- TSC22D3 (TSC22 domain family member 3)
- UBA1 (ubiquitin like modifier activating enzyme 1)
- USP9X (ubiquitin specific peptidase 9 X-linked)

Genes annotated directly: confidence 3, Aarhus | confidence 2, FAANG (11):
SLC22A7, TM7SF2, ASGR1, RPL18A, TMEM205, LOC100621287, ISCU, LOC102163533, MT1D, EEF1G, OAZ1

Genes annotated directly: confidence 2, Aarhus | confidence 0, FAANG (7):
- A0A286ZTM7_PIG
- CA3 (carbonic anhydrase 3)
- CDHR5 (cadherin related family member 5)
- GLYATL2 (glycine-N-acyltransferase like 2)
- LOC100523526 (small ribosomal subunit protein uS12 pseudogene)
- PON3 (paraoxonase 3)
- TRIM22

Genes annotated directly: confidence 2, Array | confidence 3, FAANG (7):
HSD11B1, RACK1, ND3, SERPINF1, ND4L, PTMA, HGD

Genes annotated directly: confidence 2, Array | confidence 1, FAANG (23):
ANKLE2, ARSA, CDK4, COL6A1, DCTN4, DHTKD1, DIMT1, DISP1, EGFR, EIF5, ELP3, GMFB, MARF1, NICN1, PERP, PPARGC1A, RB1CC1, RHBDD2, SF3B3, SREBF2, TNRC6A, UGT1A6, ZBTB17

Genes annotated directly: confidence 3, Array; FAANG (10):
ND1, CYTB, ST6GAL1, PHYH, COX2, ND5, ND4, CYP3A22, TMBIM6, ND2

Genes annotated directly: confidence 3, Array (6):
- ALB (albumin)
- ATP6 (ATP synthase F0 subunit 6)
- COX1 (cytochrome c oxidase subunit I)
- COX3 (cytochrome c oxidase subunit III)
- SLC40A1 (solute carrier family 40 member 1)
- ssc-miR-10a-5p

Genes annotated directly: confidence 2, Aarhus | confidence 3, Array; FAANG (5):
CFL1, CES1, SSR2, LBP, PAH

Genes annotated directly: confidence 2, Aarhus | confidence 3, FAANG (4):
RPL27, RPL29, RPS17, RPS21

Genes annotated directly: confidence 2, FAANG (31):
- MARK3 (microtubule affinity regulating kinase 3)
- ARL5A (ADP ribosylation factor like GTPase 5A)
- PCBD2 (pterin-4 alpha-carbinolamine dehydratase 2)
- PTMS (parathymosin)
- KLF15 (KLF transcription factor 15)
- CDH1 (cadherin 1)
- A0A5G2QSM7_PIG
- ATOX1 (antioxidant 1 copper chaperone)
- HERPUD1 (homocysteine inducible ER protein with ubiquitin like domain 1)
- RDH10 (retinol dehydrogenase 10)
- DNASE2B (deoxyribonuclease 2 beta)
- FNTA (farnesyltransferase, CAAX box, subunit alpha)
- UBE2V2 (ubiquitin conjugating enzyme E2 V2)
- LOC100623616 (arylacetamide deacetylase)
- LOC102164641 (zDHHC palmitoyltransferase 4)
- A0A287BQU9_PIG
- NDUFB10 (NADH:ubiquinone oxidoreductase subunit B10)
- TSPAN31 (tetraspanin 31)
- PROS1 (protein S)
- LOC100516527
- GTF2F2 (general transcription factor IIF subunit 2)
- LOC100624333 (2-acylglycerol O-acyltransferase 2-B)
- CA14 (carbonic anhydrase 14)
- TMEM50A (transmembrane protein 50A)
- F13B (coagulation factor XIII B chain)
- ODC1 (ornithine decarboxylase 1)
- YIPF5 (Yip1 domain family member 5)
- WASHC3 (WASH complex subunit 3)
- TOMM6 (translocase of outer mitochondrial membrane 6)
- POR (cytochrome p450 oxidoreductase)
- YPEL3 (yippee like 3)

Genes annotated directly: confidence 3, Aarhus; FAANG | confidence 0, Array (8):
- NME2 (NME/NM23 nucleoside diphosphate kinase 2)
- RPL3 (ribosomal protein L3)
- MT-2B (metallothionein-2A)
- RPL38 (ribosomal protein L38)
- RPL22 (ribosomal protein L22)
- FTH1 (ferritin heavy chain 1)
- GNMT (glycine N-methyltransferase)
- RPS27A (ribosomal protein S27a)

Genes annotated directly: confidence 2, Array | confidence 0, FAANG (8):
- PLXNA4 (plexin A4)
- HSD17B2 (hydroxysteroid 17-beta dehydrogenase 2)
- UBN2 (ubinuclein 2)
- FMNL2 (formin like 2)
- TAF1 (TATA-box binding protein associated factor 1)
- LCLAT1 (lysocardiolipin acyltransferase 1)
- HOOK3 (hook microtubule tethering protein 3)
- KLF12 (KLF transcription factor 12)

Identifier: BTO:0000759
Parent terms: is a digestive gland; is a viscus
